Organism: Pseudomonas aeruginosa PAO1
Source: Gene Ontology annotations
Aspect: biological process
Evidence codes: IEA electronic annotation

Genes annotated directly (1):
- ccmA (cytochrome c biogenesis ATP-binding export protein CcmA): involved in, IEA

GO term: heme transmembrane transport
The process in which heme, any compound of iron complexed in a porphyrin (tetrapyrrole) ring, is transported from one side of a membrane to the other by means of some agent such as a transporter or pore.
Identifier: GO:0035351
Synonyms: heme membrane transport
Parent terms: is a heme transport; is a iron ion transmembrane transport
